Organism: Homo sapiens
Source: UniBind robust binding sites (part 3 of 4)
Method: ChIP-seq peaks with a well-placed motif match, within 1000 bases of a transcription start site; from most of the collection's experiments

Genes with a site, most supported first, continued:
ENSG00000204055, SETX, REXO4, ADAMTSL2, LOC124902301, ENSG00000213590, SSNA1, ANAPC2, LINC00106, ENSG00000228459, STS, AC003685.1, TCEANC, GPM6B, ENSG00000222736, KLHL15, XK, CCNB3, KDM5C, MAGEH1, MIR4536-2, MIR4536-1, GOT2P6, ZXDB, AL034397.2,
RHOG2P, LOC100289206, LOC124905290, XIST, DDX3P2, MIR374A, MIR545, PBDC1, MIR325HG, ZNF711, SATL1, ARMCX3, ENSG00000223546, ENSG00000289923, DCX, ALG13, RN7SL93P, RBMXL3, PLS3, PLS3-AS1, CHCHD2P1, LOC101928495, LOC100420320, ZNF280C, ENSG00000225949,
MIR18B, MIR20B, MIR19B2, MIR106A, MIR363, MIR92A2, PABIR3, SLC9A6, ENSG00000231513, FHL1, ARHGEF6, RN7SL727P, VBP1, SRY, DDX3Y, KDM5D, KDM5D-DT, MTND2P28, MTND1P23, TTLL10, AL805961.1, ENSG00000264341, ICMT, ICMT-DT, NOL9,
TAS1R1, PHF13, CAMTA1, ENSG00000237436, ENSG00000269978, PARK7, ENSG00000232912, SLC2A5, H6PD, LZIC, NMNAT1, AL357140.2, PGD, DFFA, UBIAD1, AL031291.1, MAD2L2, PDPN, CASP9, DDI2, ZBTB17, HSPB7, NECAP2, RNU1-1, AL137802.2,
ENSG00000285853, LOC107985101, LOC105376805, ENSG00000290122, CROCC, RCC2, ENSG00000290096, ENSG00000226396, RNF186-AS1, MUL1, LINC00339, LINC01635, ENSG00000289694, RNU6-514P, RNU6-135P, ZNF436, ZNF436-AS1, RPL11, LYPLA2, SRSF10, ENSG00000232298, NIPAL3, CLIC4, AL445471.2, ENSG00000233419,
ENSG00000284657, RSRP1, AL031432.3, MAN1C1, AUNIP, AL033528.2, ARID1A, ENSG00000290006, SFN, GPN2, RPL32P6, SLC9A1, WASF2, FGR, FAM76A, AL020997.5, ENSG00000238231, SESN2, PHACTR4, ENSG00000229820, RCC1, SNHG3, SNHG12, SNORA44, SNORA16A,
TAF12, ENSG00000229388, AL360012.1, RNU11, YTHDF2, ENSG00000289291, MECR, AC092265.1, LAPTM5, LOC400748, SDC3, ENSG00000284543, TINAGL1, ENSG00000229167, PEF1, ENSG00000235790, AC114488.3, COL16A1, KPNA6, LCK, ENSG00000279179, ZMYM1, SFPQ, ZMYM4, PSMB2,
CLSPN, MNMIP1, LSM10, MEAF6, AIRIM, CDCA8, ENSG00000238063, AL354702.2, NDUFS5, LOC130932201, MYCL-AS1, CAP1, ZMPSTE24, ENSG00000259943, ZFP69B, ZFP69B-DT, LOC124904158, FOXJ3, RIMKLA, EBNA1BP2, CFAP57, MIR6733, ELOVL1, ENSG00000288772, KDM4A,
ENSG00000284989, ST3GAL3, ENSG00000236200, IPO13, ENSG00000288573, KIF2C, RNU5E-6P, UROD, HECTD3, MUTYH, NASP, ENSG00000289407, GPBP1L1, TMEM69, TSPAN1, NSUN4, FAAH, TMEM275, ENSG00000290081, ENSG00000235105, FAF1-AS1, RNF11, KTI12, AL445685.1, ENSG00000285839,
TXNDC12, RN7SL62P, ENSG00000277397, CPT2, MRPL37, CYB5R5, TTC4, AL603840.1, ENSG00000260971, ENSG00000283445, JUN, ENSG00000290013, ENSG00000237352, AL592431.2, ATG4C, PGM1, ROR1-AS1, ENSG00000234784, LINC01359, ENSG00000248458, MIER1, IL12RB2, SRSF11, AL353771.1, ANKRD13C,
ANKRD13C-DT, CTH, LRRIQ3, FPGT, FPGT-TNNI3K, CRYZ, TYW3, PIGK, ENSG00000289212, ZZZ3, MIGA1, RNA5SP21, ENSG00000213560, MGC27382, IFI44L, AL353651.1, AL138799.2, AL157944.1, AL035706.1, ENSG00000271576, SAMD13, ENSG00000289881, ODF2L, CLCA4-AS1, GTF2B,
GBP7, LRRC8C-DT, LRRC8D, ENSG00000272931, ZNF644, C1orf146, SNORA66, RN7SL692P, MIR760, ABCA4, SLC44A3-AS1, RWDD3, RWDD3-DT, LINC01776, PLPPR5, AC099670.3, EXTL2, SLC30A7, AC104506.1, LOC101928334, RNPC3, RNPC3-DT, ENSG00000270342, MTCO1P14, AL359258.2,
EEIG2, PRPF38B, ENSG00000290126, STXBP3, TAF13, CFAP276, MYBPHL, ATXN7L2, EPS8L3, SLC6A17-AS1, RBM15, RBM15-AS1, CD53, CEPT1, DRAM2, UBE2FP3, DDX20, LOC101928718, ST7L, CAPZA1, RSBN1, AL137856.1, DCLRE1B, AP4B1, ENSG00000225650,
ENSG00000233730, VANGL1, LOC105378920, NOTCH2P1, ENSG00000290121, PIAS3, ENSG00000289565, ENSG00000287978, RNVU1-8, CHD1L, RNVU1-22, H2AC20, H2BC21, SF3B4, OTUD7B, PLEKHO1, ANP32E, RNU2-17P, PRPF3, ADAMTSL4, MIR4257, ENSG00000203804, ENSA, LOC112268239, CTSS,
ARNT, SETDB1, PIP5K1A, PI4KB, AL391069.3, RNY4P25, RIIAD1, OAZ3, AL589765.2, TCHH, LELP1, ENSG00000238279, ILF2, ENSG00000289935, JTB, JTB-DT, RAB13, ENSG00000285641, HAX1, ATP8B2, IL6R, IL6R-AS1, ADAR, PBXIP1, CKS1B,
FLAD1, ENSG00000289103, THBS3, GBA1, FDPS, RUSC1, ENSG00000203761, ARHGEF2-AS2, ENSG00000288835, GPATCH4, CRABP2, METTL25B, ISG20L2, LINC02772, FCRL1, CD1C, PYHIN1, DUSP23, FCRL6, TAGLN2, CASQ1, PEA15, NHLH1, AL121985.1, NDUFS2,
APOA2, TOMM40L, FCRLA, FCRLB, DDR2, RGS4, PBX1, LRRC52-AS1, RPS2P10, AL356441.1, MIR3658, ENSG00000234984, POU2F1, SFT2D2, ENSG00000229612, AL135926.2, SCYL3, ENSG00000288139, PRRX1, ENSG00000231424, MIR199A2, ENSG00000230630, SUCO, ZBTB37, GAS5,
RABGAP1L-DT, ENSG00000231378, RNU6-307P, ENSG00000260990, SCARNA3, ENSG00000289432, TOR3A, ENSG00000234041, ABL2, SOAT1, ENSG00000224620, ENSG00000227141, TOR1AIP2, TOR1AIP1, AL353708.3, QSOX1, ENSG00000230124, RNASEL, ENSG00000287808, NMNAT2, NCF2, SWT1, TRMT1L, AL136987.1, ENSG00000228687,
RO60, UCHL5, CDC73, AL357793.1, ENSG00000228167, ENSG00000221879, KIF14, DDX59, DDX59-AS1, CAMSAP2, GPR25, TNNT2, CSRP1-AS1, IPO9, IPO9-AS1, ENSG00000223774, ENSG00000231547, TMEM183A, ATP2B4, LAX1, ENSG00000237379, AL592146.1, LINC00628, PIK3C2B, RNU6-418P,
PM20D1, EIF2D, IL19, ENSG00000271680, FCMR, CD55, CD34, ENSG00000227887, G0S2, RNU5A-8P, AL034351.3, RCOR3, PPP2R5A, ENSG00000226036, ANGEL2, KCTD3, USH2A-AS2, ENSG00000236292, LYPLAL1, RN7SL464P, LINC02817, DUSP10, AL513314.1, HHIPL2, DISP1,
CAPN2, TP53BP2, ENSG00000288999, RN7SKP49, DEGS1, CNIH4, ENSG00000289962, LOC102723834, AC099066.1, SDE2, ENSG00000289341, ENSG00000275406, MRPL55, LOC124904535, TRIM11-AS1, PGBD5, COG2, LOC124904546, MIR1182, ENSG00000287450, ENSG00000224436, MAP10, LINC01354, ENSG00000288760, AL161640.1,
AL160408.4, TOMM20, B3GALNT2, MTCYBP14, ENSG00000227236, LYST, ENSG00000229291, LGALS8, LGALS8-AS1, HEATR1, CHRM3-AS2, AL359764.2, FH, MAP1LC3C, ENSG00000224727, ZBTB18, ENSG00000289055, SMYD3, AL591848.4, AHCTF1, FGFR3P6, ENSG00000235818, SH3BP5L, MIR3124, PGBD2,
GTPBP4, AL359878.1, PITRM1, ENSG00000289994, AL513303.1, MIR6078, ENSG00000287023, AKR1C3, LOC124900291, IL2RA, ENSG00000238266, LINC00706, ENSG00000285845, SFMBT2, KIN, ATP5F1C, CELF2, PROSER2, SEPHS1, ENSG00000289585, AL355870.1, ENSG00000235410, HSPA14, MSANTD7, MEIG1,
RSU1, LOC105376435, STAM, STAM-DT, SLC39A12-AS1, ARL5B, MALRD1-AS1, AC069549.2, COMMD3, COMMD3-BMI1, AL158211.4, AL513128.3, KIAA1217, ARHGAP21, ENSG00000228667, MASTL, YME1L1, RN7SKP132, ENSG00000232624, LOC124902403, ZNF438, ZEB1-AS1, LOC124906892, EPC1, ENSG00000233825,
ENSG00000233387, AL590730.1, LOC124900298, ZNF25, ZNF25-DT, CSGALNACT2, CSGALNACT2-DT, SNORD3J, ZNF487, ZNF485, CAP1P2, DEPP1, MARCHF8, ZFAND4, WDFY4, ERCC6, HMGB1P50, ENSG00000226200, PRKG1, ENSG00000289158, TFAM, ADO, AL133551.1, DDX21, SRGN,
LOC101928994, HK1, TYSND1, PPA1, LOC105378353, VSIR, ENSG00000289592, DDIT4-AS1, DDIT4, MICU1, DNAJC9, DNAJC9-AS1, ENSG00000288559, MRPS16, ENSG00000227540, SYNPO2L-AS1, VCL, ZNF503-AS1, LRMDA, AC010997.2, RNU6-673P, KCNMA1-AS2, ENSG00000225652, RNA5SP321, ZMIZ1-AS1,
ZMIZ1, ZCCHC24, LRIT2, LDB3, SNCG, AL138767.2, CFL1P1, PTEN, ENSG00000275693, IFIT2, IFIT1, PANK1, PANK1-AS1, KIF20B, AL157400.3, AL391704.1, RPP30, FRA10AC1, LGI1, ENSG00000234724, CYP2C58P, CYP2C60P, PAWRP1, ENTPD1, BLNK,
PIK3AP1, FRAT1, AL355490.2, ZDHHC16, EXOSC1, AVPI1, R3HCC1L, AL139241.1, HPSE2, GOT1, GOT1-DT, SLC25A28, ENSG00000260475, ENTPD7, AL133353.1, DNMBP, CWF19L1, MRPL43, TWNK, LBX1-AS1, BTRC, NOLC1, GBF1, NFKB2, CUEDC2,
ENSG00000166272, RNU6-1231P, BORCS7, ENSG00000270316, AL358790.1, CNNM2, LOC107984265, ENSG00000213277, NT5C2, MIR1307, NEURL1-AS1, AL121929.3, ITPRIP, LINC01435, XPNPEP1, SMNDC1, LOC105378482, SMC3, PDCD4, ENSG00000203497, SHOC2, BBIP1, LOC124900297, ENSG00000288933, NHLRC2,
DCLRE1A, LOC101927692, GRK5-AS1, ENSG00000234569, PLPP4, WDR11, WDR11-DT, NSMCE4A, AC063960.2, BUB3, ENSG00000288757, CTBP2, ENSG00000214298, EDRF1-DT, AL158835.2, EDRF1-AS1, UROS, LINC00601, PWWP2B, TUBGCP2, ZNF511, RN7SL838P, AC131934.1, CD151, AC091196.1,
CD81, KCNQ1OT1, AC131971.1, NUP98, PGAP2, OR52K2, OR51E2, OR51C1, HBD, ENSG00000229988, ENSG00000290652, OR51B5, OR52N3P, FHIP1B, CNGA4, CAVIN3, LOC101927825, LOC124902623, TAF10, TPP1, AC091564.6, MRPL17, OR10A4, OR2D2, ZNF214,
NLRP14, TUB-AS1, DENND5A, SBF2, ENSG00000254554, KC877392.1, DKK3, LINC02547, AC124276.1, MICAL2, MIR6124, BMAL1, ENSG00000290083, BTBD10, COPB1, AC009869.1, C11orf58, RPS13, MYOD1, HPS5, GTF2H1, ENSG00000256282, CSRP3, DBX1, LUZP2,
ANO3, LIN7C, BDNF-AS, BDNF, KIF18A, LINC02758, FSHB, AL035078.2, CSTF3, CSTF3-DT, ENSG00000254537, FBXO3, LINC02722, CAT, ELF5, SLC1A2, PAMR1, LDLRAD3, MIR3973, RAG1, TRAF6, ENSG00000280331, IFTAP, RAG2, LRRC4C,
ENSG00000255563, API5, HSD17B12, AC024475.1, PHF21A, DGKZ, CKAP5, LRP4-AS1, AC021573.1, ARFGAP2, NR1H3, ACP2, MADD, MIR4487, KF459542.1, MTCH2, ENSG00000254780, MIR3161, OR4S1, SELENOH, ENSG00000254732, BTBD18, GLYATL1-AS1, DTX4, OR4D8P,
LOC102723575, LINC02739, RN7SKP192, OR10Y1P, MS4A6E, MS4A5, MS4A19P, PRPF19, ENSG00000257052, TMEM138, CYB561A3, SYT7, FADS3, INCENP, AP002793.1, ENSG00000289194, SCGB2A1, AP003064.1, MTA2, GNG3, BSCL2, TAF6L, AP001160.2, WDR74, RTN3,
MARK2, COX8A, ENSG00000256100, SLC22A11, ENSG00000289058, MAP4K2, MEN1, ATG2A, ARL2, ARL2-SNX15, SAC3D1, SYVN1, SPDYC, POLA2, ENSG00000285816, ENSG00000290057, ENSG00000278050, ENSG00000278144, FAUP4, ENSG00000290061, TALAM1, KAT5, BANF1, EIF1AD, KLC2,
LOC124902694, RIN1, BRMS1, B4GAT1, B4GAT1-DT, SLC29A2, NPAS4, LOC124900311, PELI3, BBS1, RCE1, MIR6860, ANKRD13D, AP001885.2, ENSG00000255949, AIP, ALDH3B1, TCIRG1, ENSG00000289908, IGHMBP2, MRPL21, PPFIA1, AP002336.2, NADSYN1, NUMA1-AS1,
MIR3165, CLPB, STARD10, RAB6A, AP002770.1, MRPL48, PAAF1, COA4, ENSG00000256898, PGM2L1, ENSG00000286943, CLNS1A, NDUFC2, NDUFC2-KCTD14, USP35, KCTD21, ANKRD42, ANKRD42-DT, DLG2, TMEM126B, SYTL2, CCDC81, TMEM135, SLC36A4, ENSG00000279684,
MED17, PANX1, MRE11, ANKRD49, FUT4, AMOTL1, ENSG00000270689, SESN3, LOC107984377, MAML2, CNTN5, CEP126, BIRC3, MMP10, ENSG00000256035, DCUN1D5, CASP4LP, ENSG00000288255, MSANTD4, AP003173.1, SLN, ENSG00000287245, LOC100132078, DIXDC1, IL18,
RNU6-44P, TMPRSS5, AP002755.1, CADM1, ENSG00000256717, ENSG00000279771, BUD13, BUD13-DT, ENSG00000235910, CEP164, AP000892.1, IL10RA, ATP5MG, AP001267.1, ENSG00000285827, PHLDB1, ENSG00000255239, ENSG00000255422, BCL9L, RN7SL688P, CENATAC, ENSG00000255121, VPS11, LOC124902769, HMBS,
ENSG00000263873, AP001360.3, AP001360.1, OAF, SC5D, ENSG00000271022, SORL1, AP001977.1, AP001924.1, AP001924.2, AP001970.1, VWA5A, OR8F1P, OR8G2P, OR8G7P, OR8D1, ENSG00000254976, ENSG00000229254, OR8B8, OR8B12, ROBO4, HEPACAM, CCDC15, CCDC15-DT, EI24,
STT3A, ENSG00000149557, CHEK1, DDX25, PUS3, FOXRED1, SRPRA, DCPS, TIRAP-AS1, ENSG00000289093, ZNF123P, APLP2, ZBTB44-DT, LINC02873, SNX19, NTM-AS3, ACAD8, THYN1, ENSG00000255327, ENSG00000256948, LOC102723544, KDM5A, WNK1, MIR3649, LINC00940,
DCP1B, AC005342.1, ENSG00000256721, AC005293.1, TSPAN9, AKAP3, NDUFA9, ENSG00000255639, IFFO1, NOP2, ING4, AC125494.1, COPS7A, ENSG00000288814, C1S, ACSM4, RPS20P29, SLC2A3, RPS20P28, RIMKLB, LOC105369728, ENSG00000291107, CLEC2D, CD69, CLEC2B,
KLRK1-AS1, MAGOHB, SMIM10L1, AC134349.1, RNU7-60P, RPL21P100, RPL37AP9, GPRC5D-AS1, ARHGDIB, ENSG00000256627, STRAP, MGST1, LMO3, AC007529.2, AC092793.1, ZKSCAN7P1, ENSG00000287075, AC087318.1, SOX5-AS1, RN7SL38P, IRAG2, KRAS, ENSG00000289928, LMNTD1, AC019209.2,
ITPR2, KLHL42, MANSC4, CCDC91, AC022364.1, AC022079.1, ENSG00000257599, LINC00941, AC010198.1, ENSG00000276058, AC087588.2, ABCD2, LRRK2, LINC01779, ENSG00000291253, ENSG00000273015, ARID2, ENSG00000289229, SLC38A2-AS1, AC008083.4, ASB8, ENSG00000279875, KMT2D, RHEBL1, TROAP,
MCRS1, NCKAP5L, BCDIN3D-AS1, LIMA1, TMPRSS12, POU6F1, DAZAP2, SCN8A, KRT86, KRT5, KRT1, SPRYD3, SOAT2, ENSG00000257808, ITGB7, RARG, SP1, PRR13, ENSG00000257379, CALCOCO1, HOXC4, NFE2, ENSG00000289854, LOC124902940, TMT1B,
BLOC1S1, ENSG00000258311, DNAJC14, TMEM198B, AC025162.2, DGKA, CDK2, PMEL, IKZF4, MYL6B, HSD17B6, PRIM1, R3HDM2, ARHGAP9, MARS1, DCTN2, PIP4K2C, OS9, TSPAN31, TSFM, LRIG3, SLC16A7, RPS3P6, MIRLET7IHG, AC048341.2,
PPM1H, SRGAP1, KICS2, ENSG00000243024, RASSF3-AS1, RASSF3, MIR548C, MIR548Z, AC026124.2, LINC02454, AC107308.1, LLPH, LLPH-DT, TMBIM4, ENSG00000228144, MIR6502, HELB, IFNG-AS1, AC022511.1, ENSG00000251301, RAP1B, YEATS4, RPS26P45, TSPAN8, ZFC3H1,
THAP2, AC011601.1, TPH2, ENSG00000257113, ENSG00000188646, GLIPR1, KRR1, NAP1L1, BBS10, CSRP2, ENSG00000257894, OTOGL, RPL6P25, SLC6A15, ENSG00000258173, RNU7-120P, ENSG00000139323, ENSG00000257725, LINC00615, BTG1, ENSG00000245904, LINC02391, RNU6-1329P, LOC105369908, UBE2N,
MRPL42, CRADD, CEP83, CEP83-DT, NDUFA12, NR2C1, VEZT, RNU6-735P, RN7SKP11, AC007513.1, RNU4-41P, LINC02453, TMPO, TMPO-AS1, SLC25A3, ACTR6, NR1H4, RNU6-768P, ARL1, AC063948.1, MYBPC1, ENSG00000258230, WASHC3, AC089985.1, SLC41A2,
C12orf75-AS1, AC079174.1, RNA5SP371, ENSG00000289344, PWP1, PRDM4-AS1, PRDM4, ENSG00000257221, SELPLG, ENSG00000256262, UBE3B, RNU4-32P, TCHP, ANKRD13A, ENSG00000280426, ANAPC7, TCTN1, RN7SL387P, ENSG00000257767, MAPKAPK5, MAPKAPK5-AS1, ENSG00000292259, NAA25, RPL7AP60, HECTD4,
PLBD2, TBX5, TBX3, LINC00173, HRK, GCN1, RPS20P31, PXN, RNU4-1, RNU4-2, TRIAP1, GATC, AC063943.1, SPPL3, ENSG00000286493, AC069209.1, AC069209.2, TMEM120B, BCL7A, DIABLO, VPS33A, ENSG00000256861, CLIP1, ENSG00000289831, DENR,
ARL6IP4, SBNO1, SBNO1-AS1, MIR8072, RILPL2, SNRNP35, AC145423.3, GTF2H3, EIF2B1, ENSG00000278861, AC068790.2, AC068790.5, AC068790.6, AC122688.2, AC117373.2, STX2, AC138466.1, LINC02361, ENSG00000278872, LRCOL1, RPS11P5, CHFR, ENSG00000236617, ENSG00000255807, PSPC1,
MIR4499, SKA3, MRPL57, LINC00327, MIPEP, PCOTH, C1QTNF9B, PARP4, RPL26P34, CPAP, ENSG00000273628, ENSG00000251299, ENSG00000227882, LNX2, POMP, ENSG00000289569, ENSG00000232117, ENSG00000279499, ENSG00000237879, TEX26-AS2, FRY, AL138708.1, STARD13, AL627232.1, LINC02343,
ALG5, EXOSC8, SUPT20H, LINC00547, ENSG00000225221, MRPS31, KBTBD6, KBTBD6-DT, KBTBD7, ENSG00000271216, AL161714.1, AL512506.1, TSC22D1, SLC25A30, ENSG00000251015, LCP1, LRRC63, RUBCNL, HTR2A, RB1, RB1-DT, AL157813.1, ENSG00000287599, CDADC1, ENSG00000288743,
CAB39L, SETDB2, PHF11, ENSG00000275559, ENSG00000276089, ATP7B, ALG11, NEK3, ENSG00000250299, ENSG00000273784, DIAPH3, ENSG00000237849, AL160254.1, ENSG00000276841, ENSG00000280348, UCHL3, ENSG00000261553, LMO7, SLAIN1, MIR3665, AL360267.1, ENSG00000234660, MIR17HG, MIR92A1, MIR20A,
MIR18A, MIR19A, MIR19B1, MIR17, AL354811.2, ENSG00000289878, DNAJC3, DNAJC3-DT, ENSG00000234267, ENSG00000286334, AL161896.1, UBAC2, UBAC2-AS1, GPR183, MIR623, LOC124900342, NALCN, POGLUT2, AL137246.2, AL138694.1, GAS6, GAS6-DT, ENSG00000260910, OR4K17, CCNB1IP1,
OSGEP, APEX1, PIP4P1, ARHGEF40, AL161668.1, ENSG00000258722, CHD8, TOX4, RAB2B, METTL3, TRAV1-2, TRAV13-1, TRAV8-4, TRAV14DV4, TRAV17, TRAV25, TRAV33, TRD-AS1, TRAJ14, TRAJ13, TRAJ10, ENSG00000259003, ENSG00000259054, DAD1, OXA1L,
OXA1L-DT, HAUS4, MIR4707, AJUBA, ACIN1, HOMEZ, SLC22A17, ENSG00000157306, DCAF11, NRL, PSME1, RABGGTA, AL096870.8, DHRS1, NOP9, CIDEB, LTB4R, LTB4R2, LOC124903413, NFATC4, KHNYN, CBLN3, CMA1, AL161663.2, LOC124900350,
FOXG1, LINC01551, ENSG00000258038, ENSG00000278587, SNX6, ENSG00000151327, PPP2R3C, PRORP, ENSG00000258790, PSMA6, MBIP, AL132857.1, GEMIN2, LOC100533628, AL445074.1, ENSG00000258622, ENSG00000259137, KLHL28, TOGARAM1, PRPF39, PRPF39-DT, FANCM, RPS29, RN7SL1, LRR1,
RPL36AL, MGAT2, AL139099.1, DNAAF2, RN7SL2, AL627171.1, ENSG00000282885, ARF6, ENSG00000258537, GNG2, PSMC6, STYX, DLGAP5, FBXO34, FBXO34-AS1, ATG14, AL161757.2, DACT1, DHRS7, SIX1, TRMT5, SNAPC1, ATP5F1AP4, PPP2R5E, ENSG00000261242,
SGPP1, SYNE2, MTHFD1, ENSG00000234911, AKAP5, GPHN, ATP6V1D, EIF2S1, RDH11, RAD51B, LOC107984709, ACTN1, SLC39A9, ERH, SRSF5, TTC9-DT, ENSG00000259115, AC004817.5, AC004828.1, DPF3, RBM25, ENSG00000258813, PSEN1, ACOT2, COQ6,
FAM161B, BBOF1, ENTPD5, ALDH6A1, LIN52, AC013451.2, TMED10, AL691403.2, JDP2, ENSG00000259319, ENSG00000289918, TGFB3, AC016526.4, ESRRB, STON2, FLRT2, FLRT2-AS1, ENSG00000283627, AL139193.1, RPS6KA5, DGLUCY, AL135818.1, AL049839.3, DICER1, ENSG00000259084,
ENSG00000275033, RNU2-33P, AK7, CCNK, SETD3, AL157871.5, ENSG00000258504, AL157871.6, SNORD114-28, SNORD114-27, ENSG00000259088, ENSG00000259161, AL118558.3, ENSG00000289482, ZNF839, EIF5, ENSG00000291313, AL132712.1, ATP5MJ, CLBA1, IGHVII-26-2, IGHV7-81, TUBGCP5, SNORD116-30, AC124312.5,
SNORD115-34, SNORD115-33, RPL41P2, AC127522.1, AC102941.1, CHRM5, NOP10, NUTM1, ENSG00000261559, AQR, ANP32AP1, CDIN1, ENSG00000261635, MEIS2, ENSG00000288808, TMCO5A, LINC01852, SPRED1, ENSG00000259192, AC116158.2, LOC105370777, ENSG00000278621, GPR176, GPR176-DT, SRP14,
SRP14-DT, BUB1B, RPUSD2, KNL1, C15orf62, VPS18, LOC105376713, ENSG00000259521, INO80, OIP5-AS1, MGA, MAPKBP1, PLA2G4F, VPS39, ENSG00000261002, TMEM87A, SNAP23, ENSG00000246283, TTBK2, UBR1, TMEM62, MAPDA, LCMT2, MAP1A, MFAP1,
AFG2B, ENSG00000259354, SQOR, CEP152, ENSG00000259700, AC013452.2, DTWD1, FAM227B, RNA5SP394, ATP8B4, ENSG00000259773, SPPL2A, AP4E1, ENSG00000273674, DMXL2, LEO1, AC090970.2, ENSG00000287500, PYGO1, ENSG00000285805, HMGB1P33, TEX9, ENSG00000279683, LIPC-AS1, AC018904.2,
BNIP2, ENSG00000259238, AC009654.1, AC037433.1, ENSG00000240163, ANXA2, ENSG00000273721, ENSG00000259557, TLN2, CSNK1G1, ZNF609, PIF1, PLEKHO2, ENSG00000249240, AC103691.1, ENSG00000270218, PDCD7, DPP8, TIPIN, MAP2K1, SMAD6, SMAD3, MAP2K5, ENSG00000259265, RPLP1,
LINC02205, LRRC49, HEXA, HEXA-AS1, ENSG00000260729, ARIH1, ENSG00000261423, BBS4, HIGD2B, LOXL1-AS1, PPIAP46, AC090826.2, ARID3B, EDC3, CSK, MPI, SNUPN, ENSG00000260235, AC105020.6, CIMAP1C, FBXO22, ETFA, ENSG00000259722, HMG20A, PEAK1,
AC104758.2, IREB2, MORF4L1, RASGRF1-AS1, FDPSP9, IL16, ENSG00000259692, MEX3B, EFL1, SAXO2, CPEB1, ENSG00000260836, AP3B2, ENSG00000259315, ENSG00000279758, FSD2, C15orf40, ENSG00000288850, BTBD1, MIR4515, SLC28A1, AKAP13, MIR7706, AC103871.1, MRPS11,
MRPL46, MFGE8, ABHD2, AC013565.3, RNU7-195P, POLG, POLG-DT, RHCG, KIF7, WDR93, PEX11A, AP3S2, SEMA4B, GDPGP1, CIB1, ENSG00000284626, AC103739.1, BLM, CRTC3-AS1, AC124248.2, VPS33B, VPS33B-DT, AC068831.6, ENSG00000284946, FAM174B,
ENSG00000288872, CHD2, MIR3175, ENSG00000289017, MCTP2, NR2F2, ARRDC4, AC015722.2, AC118658.1, ENSG00000259621, LOC105371022, AC019254.1, PCSK6, PCSK6-AS1, FAM234A, PGAP6, RPL23AP5, AL023881.1, METTL26, TPSG1, MRPS34, EME2, NUBP2, SPSB3, HAGH,
FAHD1, NDUFB10, TBL3, ENSG00000277602, NTHL1, TSC2, E4F1, ENSG00000279520, KCTD5, ENSG00000279901, FLYWCH1, ENSG00000289281, OR1F2P, LINC00921, ENSG00000290183, ZNF174, ZSCAN32, NLRC3, DNASE1, SRL, LINC01569, TFAP4, DNAJA3, HMOX2, NMRAL1,
ALG1, ENSG00000240419, HAPSTR1, AC087190.1, ENSG00000261810, TEKT5, MTND5P33, NUBP1, ENSG00000289073, GSPT1, ENSG00000260318, TNFRSF17, ENSG00000260488, ENSG00000175604, CPPED1, PARN, AC138932.5, AF001548.1, ENSG00000279620, AC009152.3, XYLT1, SYT17, KNOP1, ACSM1, THUMPD1,
LOC107984888, ABCA15P, ENSG00000283421, UQCRC2, AC092119.2, POLR3E, COG7, LOC124903667, PALB2, DCTN5, AC008870.3, ENSG00000262587, LCMT1P1, ZKSCAN2, ZKSCAN2-DT, IL21R, AC016597.2, GSG1L, APOBR, IL27, NUPR1, TUFM, AC133550.3, NFATC2IP, KIF22,
PAGR1, SEZ6L2, ASPHD1, KCTD13, ENSG00000247735, TMEM219, GDPD3, SEPTIN1, ZNF689, ENSG00000289491, PRR14, ENSG00000260899, TMEM265, PHKG2, RNF40, CFAP119, MIR762HG, MIR4519, CTF2P, STX4, VKORC1, ENSG00000255439, BCKDK, TGFB1I1, ENSG00000260472,
ENSG00000261299, LOC100421259, ENSG00000260782, ENSG00000279509, PHKB, ITFG1, AC026470.2, ZNF423, LINC02128, CHD9NB, ENSG00000279722, RPGRIP1L, FTO, RN7SL841P, MMP2, ENSG00000279030, BBS2, ENSG00000279803, PSME3IP1, ENSG00000271456, CIAPIN1, COQ9, ADGRG3, GINS3, AC009118.2,
CNOT1, RN7SL143P, PPIAP48, ENSG00000260068, LINC02126, CKLF, CKLF-CMTM1, ENSG00000260650, PDP2, CES4A, CBFB, HSF4, FBXL9P, TMEM208, PLEKHG4, LRRC36, ACD, PARD6A, NUTF2, PSMB10, ENSG00000289991, DPEP2, ENSG00000289618, ENSG00000262962, SLC7A6,
SLC7A6OS, PRMT7, SMPD3, AC099521.3, AC099314.1, TANGO6, SNTB2, CYB5B, ENSG00000260156, ENSG00000279123, VAC14, ZNF19, TAT-AS1, SNORA70D, AC009075.1, ENSG00000261227, ENSG00000279420, MLKL, ZNRF1, LDHD, TMEM170A, ENSG00000261717, ENSG00000291051, ADAT1, MIR4719,
MON1B, ADAMTS18, AC025284.1, NUDT7, ENSG00000278985, ATMIN, C16orf46, ENSG00000245059, ENSG00000279021, CMIP, ENSG00000197943, AC099506.3, LOC101928417, HSBP1, CDH13-AS2, ENSG00000288849, NECAB2, AC040169.3, USP10, ENSG00000260340, KIAA0513, ENSG00000289551, AC092275.1, GSE1, AC092723.3,
FOXL1, AC130467.1, FBXO31, ZNF469, AC135782.3, RNU6-430P, TCF25, DBNDD1, AC129507.3, VPS53, GLOD4, MRM3, ABR, ENSG00000262777, PRPF8, AC130343.2, DPH1, RN7SL624P, AC090617.2, LOC101927839, SGSM2, CAMKK1, ANKFY1, RN7SL774P, RNF167,
SLC25A11, SPAG7, AC004771.4, MIR6864, MIR6865, PIMREG, TXNDC17, KIAA0753, LOC122526780, MED31, C17orf100, SLC16A13, MIR324, DVL2, SLC2A4, NEURL4, ENSG00000224647, KCTD11, MPDU1, MPDU1-AS1, WRAP53, TP53, CHD3, RNF227, KCNAB3,
ENSG00000262730, ALOXE3, KRABD2, AC135178.4, RPL26, ENSG00000263809, ENSG00000288750, CFAP52, STX8, USP43, AC118755.2, GAS7, MYH1, AC005323.1, SCO1, ADPRM, ENSG00000279542, RN7SL601P, AC005410.2, ZNF18, ENSG00000289910, AC084167.1, LINC00670, AC005863.1, CDRT8,
PMP22, AC005703.2, ENSG00000251537, AC005324.5, NCOR1, PIGL, MIR1288, MED9, DRC3, TOM1L2, ENSG00000280198, ALKBH5, SMCR8, TOP3A, ENSG00000291090, AC007952.4, SNORD3D, EPN2-AS1, B9D1, AC124066.1, ENSG00000227078, SPECC1, DHRS7B, TNFAIP1, IFT20,
POLDIP2, VMA12, ENSG00000258924, ENSG00000273171, BLTP2, RPS12P28, SUPT6H, SDF2, SNORD4B, SNORD42A, AC010761.1, TLCD1, AC010761.6, AC010761.5, ERAL1, ENSG00000263709, RNU6-1034P, TP53I13, AC104564.3, SSH2, AC023389.1, GOSR1, AC138207.1, RNF135, NF1,
ENSG00000265118, UTP6, RHOT1, LNCMB1, ZNF207, MIR632, ENSG00000264458, CCL2, CCL7, CCT6B, ZNF830, SLFN14, PEX12, LOC101927369, SYNRG, AC243585.2, AC243585.1, LOC101929494, ERBB2, PGAP3, GSDMA, MED24, LOC105371773, CCR7, AC073508.3,
KRTAP3-4P, KRTAP4-6, KRTAP4-4, KRTAP4-2, JUP, ODAD4, ENSG00000267658, STAT5B, TUBG2, PLEKHH3, AC100793.2, EZH1, VAT1, ENSG00000288909, ARL4D, TMEM101, TMUB2, ASB16-AS1, MIR6782, SLC25A39, LOC124904009, FAM171A2, MEIOC, AC005180.1, HEXIM2,
ENSG00000224505, RPS7P11, ENSG00000262879, CDC27, AC068234.3, ENSG00000263293, KPNB1, AC018521.3, SP2, ENSG00000264920, ENSG00000239552, HOXB3, AC103702.1, HOXB9, ATP5MC1, PHB1, DLX4, ITGA3, PICART1, TMEM92, SPATA20, NME1-NME2, NME1, AC006141.1, CA10,
ENSG00000279059, COX11, STXBP4, AC007638.1, TMEM100, ENSG00000262623, COIL, MRPS23, CUEDC1, SRSF1, ENSG00000266086, RNF43, ENSG00000285897, RAD51C, TEX14, IGBP1C, PRR11, SKA2, SMG8, MIR4729, DHX40, SCARNA20, APPBP2, ENSG00000259349, TACO1,
CEP95, SMURF2, ENSG00000264057, CEP112, RNA5SP444, KPNA2, ENSG00000237854, LOC124904048, ENSG00000291214, AC005332.3, ENSG00000266501, NAT9, SLC38A12, HID1, KCTD2, NT5C, ENSG00000279035, MRPS7, GGA3, SLC25A19, AC011933.4, ENSG00000265342, CASKIN2, TSEN54, MIR4738,
ACOX1, TEN1, TEN1-CDK3, UBALD2, PRCD, SNHG16, AC015802.4, MXRA7, AC005837.4, JMJD6, METTL23, MGAT5B, LOC112268198, LOC400622, TNRC6C, USP36, C1QTNF1-AS1, AC087741.1, LOC124904076, ENSG00000280351, AC139149.1, ANAPC11, ALYREF, AC145207.1, CENPX,
ENSG00000279372, AC132938.2, RAB40B, ENSG00000289945, QTGAL, METRNL, COLEC12, AP001178.3, ENOSF1, GAPLINC, LINC00667, ENSG00000264575, AP001496.2, ZBTB14, EPB41L3, RAB12, AP000864.1, AP005899.1, ANKRD12, AP005432.2, PPP4R1, AP005209.2, ENSG00000266604, AP001180.2, AP005120.1,
ENSG00000263682, ENSG00000267533, ENSG00000267733, ENSG00000280302, ENSG00000289550, PRELID3A, CEP76, PSMG2, SEH1L, LDLRAD4-AS3, LDLRAD4, GREB1L, SNRPD1, MIR320C1, MIB1, MIR133A1, RPL34P32, ENSG00000265758, ENSG00000283084, ZNF521, SS18, ENSG00000188985, AC015563.1, AC015563.2, DTNA,
DTNA-AS1, ZNF271P, AC011815.1, ELP2, SLC39A6, ENSG00000288917, TPGS2, PIK3C3, ENSG00000267101, ELOA2, ENSG00000266905, ENSG00000264971, C18orf32, AC100778.3, MIR1539, ELAC1, ENSG00000267699, LINC01919, ENSG00000267325, LINC01416, LOC124904382, AC090340.1, SEC11C, AC016229.1, CCBE1,
RNU6-567P, RELCH, PIGN, KDSR-DT, SERPINB7, ENSG00000275448, AC068112.1, AC005909.2, RTTN, LOC105372180, AC015819.5, ENSG00000264116, LINC01893, AC103808.5, ENSG00000266256, ENSG00000266844, ENSG00000279811, MBP, ATP9B, ENSG00000286186, AC018445.1, CTDP1, CTDP1-DT, AC068473.5, AC021594.2,
TXNL4A, FSTL3, WDR18, ENSG00000279753, ARHGAP45, CIRBP, CIRBP-AS1, GAMT, DAZAP1, RPS15, UQCR11, ENSG00000267059, TCF3, ATP8B3, AC012615.1, SPPL2B, LSM7, LINC01775, AC092068.2, AC006538.3, SLC39A3, ENSG00000267001, ZNF554, ZNF556, FZR1,
ENSG00000252408, CACTIN, CREB3L3, SIRT6, ANKRD24, UBXN6, HDGFL2, MIR7-3HG, MIR7-3, RPL36, CATSPERD, LONP1, DUS3L, NDUFA11, VMAC, ENSG00000267314, RFX2-AS1, ENSG00000214347, KHSRP, SLC25A23, TUBB4A, ADGRE1, ZNF557, MBD3L3, PEX11G,
SAXO5, MCOLN1, RAB11B, MIR4999, RAB11B-AS1, ZNF414, ZNF317, ZNF426, ZNF426-DT, ENSG00000196605, PIN1, PIN1-DT, ANGPTL6, EIF3G, MRPL4, ICAM1, ENSG00000167807, FDX2, CARM1, ENSG00000267082, RAB3D, TMEM205, ZNF136, ZNF44, ZNF709,
ENSG00000269755, ENSG00000230310, MAN2B1, WDR83, WDR83OS, ENSG00000269590, FBXW9, GET3, RAD23A, GADD45GIP1, NACC1, YJU2B, ZSWIM4, BRME1, CC2D1A, RFX1, AC022098.4, PRKACA, TECR, DNAJB1, MIR639, ENSG00000269787, CYP4F3, ENSG00000267517, HSH2D,
AC008764.7, ENSG00000279748, SIN3B, MYO9B, HAUS8, OCEL1, BABAM1, ENSG00000269307, ANO8, MVB12A, AC010319.3, MAP1S, RPL18A, CCDC124, ENSG00000273654, IL12RB1, MAST3, PIK3R2, ENSG00000268173, CIST1, PDE4C, LSM4, UBA52, REX1BD, COPE,
DDX49, TMEM161A, SUGP1, MAU2, GMIP, ENSG00000270402, ENSG00000266904, ZNF56P, ZNF506, ENSG00000267581, ZNF93, ZNF682, ZNF737, ZNF714, ZNF493, AC073539.1, LINC01785, ENSG00000269421, AC005381.1, AC005394.1, UQCRFS1, UQCRFS1-DT, C19orf12, ENSG00000289030, URI1,
DPY19L3, DPY19L3-DT, CEP89, FAAP24, AC008738.1, ENSG00000289378, CHST8, ZNF599, SCN1B, LSR, ENSG00000288731, ENSG00000289246, HAUS5, HAUS5-DT, RBM42, COX6B1, ZBTB32, IGFLR1, NFKBID, CAPNS1, ZNF146, ZNF565, ZFP14, ZNF566, ZNF566-AS1,
CTBP2P7, ZNF850, ZNF850-DT, ZNF790-AS1, ZNF585A, ZNF527, ZNF540, ZNF571, ENSG00000267640, SIPA1L3, MAP4K1, EIF3K, ENSG00000268083, RINL, GMFG, SAMD4B, AC011445.2, ZNF546, ZNF780A, AC005614.1, ENSG00000269749, AKT2, SHKBP1, NUMBL, RAB4B,
ENSG00000171570, PCAT19, ENSG00000268997, CEACAM3, CD79A, RABAC1, DEDD2, MEGF8, ENSG00000213904, CEACAM1, ZNF283, ZNF180, ENSG00000288773, BCL3, ENSG00000236807, LOC124900431, NECTIN2, CLPTM1, PPP1R37, AC005757.1, TRAPPC6A, BLOC1S3, EML2-AS1, FBXO46, AC007785.1,
CCDC8, CALM3, PPP5D1P, PTGIR, DACT3, DACT3-AS1, ENSG00000269014, NPAS1, SAE1, BBC3, ENSG00000278999, TPRX2, AC011466.1, GRWD1, DBP, FUT1, AC026803.1, HRC, PIH1D1, FLT3LG, ENSG00000273189, PRR12, BCL2L12, IRF3, AP2A1

Transcription factor: MAFK (MAF bZIP transcription factor K)
